# JMSU1_URINARY_TRACT

Organism: Homo sapiens
Source: Harmonizome dataset CCLE Cell Line Proteomics
Set type: cell line
Association: gene-cell line associations by differential expression of genes across cell lines
Measurement: protein expression by mass spectrometry

Bladder Urothelial Carcinoma cell line (Cancer Cell Line Encyclopedia)

Genes (324):
CCND1, ABL2, ASXL1, SPRY4, CCNY, TGFB1, TAB2, SNX29, DCPS, SFI1, HS2ST1, MORC3, TMEM14C, RNF41, PLXND1, MMGT1, RB1, FUCA2, NT5C3B, FANCA, SDC1, CD81, COL3A1, MAP3K20, RAMAC,
MAZ, MARS2, SNIP1, NAA16, AMOTL1, PCBP3, RTEL1, ARSD, EIF4G1, TPRKB, RANBP3, LTBP1, RETREG2, ARG2, PDK3, HNF1A, SH3KBP1, CFL1, BNIP3L, SNRNP200, RPL26L1, FBXL12, SMPD1, IFT22, RPS6KA4,
SFPQ, KLHL36, CDK1, TFE3, DESI1, UNC45A, RASAL2, ANKRD30A, OTUD5, GAN, ZMAT5, AP2A1, SLC25A10, LLPH, NDUFA5, PON3, TBL1XR1, GCAT, HNRNPA1, USP9X, LPIN3, UBA1, PSMC6, NUMA1, HLA-B,
MMUT, LAMB1, CMTM6, TP53I3, EIF3J, MYO1C, IAH1, COL18A1, HID1, POP4, PCYOX1L, NBL1, ZNHIT1, CAMK2B, MRPL43, LENG9, TCF12, C10orf88, RFXAP, MYO1B, LSM3, SPTBN1, GLMP, NSMCE3, RAB19,
MOCOS, RNF167, TMEM43, SUCLA2, DICER1, CALR, SNX33, PFDN5, ZC3H12C, TBCK, ISCA1, RAB28, FIS1, PSMD11, RALA, ECHDC3, TCAF2, RUNX2, MYO9B, PHYH, TAF3, PRKCSH, CREB1, MAVS, TRIP10,
MAP1B, PLEC, KIDINS220, IFITM3, RAB11FIP4, TATDN3, DCUN1D4, OSBPL10, OPHN1, PREP, LRRC8C, ANO10, OGDH, UNC5B, IFT27, POLR1H, WASHC2C, ATP11C, THOC7, TAF5, KRAS, PFDN1, POLE2, LRCH1, TST,
ITGA6, CAVIN1, TRMT1L, ANAPC5, EHD4, MTIF3, PRP4K, TBC1D10B, NNT, MYH7B, BRD4, MKI67, EIF5, PDSS2, RPS10P5, MAN2B2, DERL2, CYBC1, MTMR9, LYPLA1, FH, KRT85, HNRNPA3, PPP1R10, RNF2,
NBAS, SORL1, WDR74, UBAP2L, DLG2, EWSR1, WDR44, GPX2, HM13, PPA1, GMIP, PTGES3, DCUN1D3, ALKBH7, RENBP, WWP1, MCM3, UBIAD1, HPDL, MRPS34, FDXR, GPKOW, PACSIN3, APIP, GEMIN2,
PNMA2, ALKBH2, EBNA1BP2, ETV6, RPL24, PUM3, PALMD, POLR2A, OTUD4, NUP54, PLIN3, SNX17, SOX5, CCAR2, TEAD4, ENTPD6, VPS37A, SNTB1, SKA2, SUMF2, FABP6, NUP62, ATOX1, SCCPDH, IFFO1,
CRTC1, DOP1B, SZRD1, PELI3, PURB, SH3BGRL2, RAD51, PANX1, INTS5, PSMC1, AGAP3, TSPO, CHMP2A, NIBAN1, SBDS, DNAJA1, TMEM67, ZPR1, ABCC4, KHSRP, PRKAB2, COQ7, VBP1, GDI2, FRK,
SLIT1, SNAP91, ATAD3B, SAAL1, MCRIP2, IFT172, GATD1, L3MBTL2, SC5D, CSNK2B, NHERF2, NHSL1, LPCAT1, MCFD2, COPB2, RFLNB, RUFY1, ARHGAP42, FIGNL1, EXOC7, NEK1, TUBG2, TRMT11, ANKRD11, UNC13B,
GDAP1, ESRP2, NACA, CHSY1, FAM171A2, SRSF5, MRPS18B, TXNRD3, MINK1, MAPRE1, TADA3, RPL32, RPS6KB2, SHB, DCAF6, PYCARD, HERC4, ARHGAP1, KHNYN, EXOSC7, TENM3, STARD3NL, DHX40, DCP1A, UBE2J2,
JADE1, KARS1, SRSF8, G3BP1, MEST, CHAC2, PPP1R12A, SEMA3B, TMEM97, SNX15, MTOR, MRPL19, SERINC1, TUBAL3, TMOD1, FAM234A, URM1, VPS37B, PSMC3, ABCA1, CAAP1, PIK3C2A, LZTS1, RIC1

Link: https://depmap.org/portal/cell_line/JMSU1_URINARY_TRACT
